Organism: Homo sapiens
Source: Harmonizome dataset GeneRIF Biological Term Annotations
Set type: biological term
Association: gene-biological term associations from literature-supported statements describing functions of genes
Measurement: association by literature curation

Genes (23):
- AQP4 (aquaporin 4)
- BMP4 (bone morphogenetic protein 4)
- CDKN2A (cyclin dependent kinase inhibitor 2A)
- CDX2 (caudal type homeobox 2)
- CLDN3 (claudin 3)
- CLIC1 (CLIC family member 1)
- ESR1 (estrogen receptor 1)
- HBEGF (heparin binding EGF like growth factor)
- HGF (hepatocyte growth factor)
- KRT13 (keratin 13)
- KRT5 (keratin 5)
- KRT7 (keratin 7)
- KRT75 (keratin 75)
- MUC2 (mucin 2, oligomeric mucus/gel-forming)
- MUC4 (mucin 4, cell surface associated)
- MUC5AC (mucin 5AC, oligomeric mucus/gel-forming)
- PIK3CA (phosphatidylinositol-4,5-bisphosphate 3-kinase catalytic subunit alpha)
- RB1 (RB transcriptional corepressor 1)
- SBNO1 (strawberry notch homolog 1)
- SOX9 (SRY-box transcription factor 9)
- SULT2B1 (sulfotransferase family 2B member 1)
- TP53 (tumor protein p53)
- WNT1 (Wnt family member 1)

Set: columnar
